Gene set: mitotic nuclear division (GO:0140014)
Species: Saccharomyces cerevisiae
Database: YeastEnrichr library GO Biological Process 2018
Set type: genes annotated to a Gene Ontology biological process

Genes (46):
- APC1 (anaphase promoting complex subunit 1)
- APC2 (anaphase promoting complex subunit 2)
- BCP1 (protein-transporting protein BCP1)
- BRN1 (condensin subunit BRN1)
- BUR2 (Bur2p)
- CDC10 (septin CDC10)
- CDC28 (cyclin-dependent serine/threonine-protein kinase CDC28)
- CDC5 (polo kinase CDC5)
- CIK1 (Cik1p)
- CIN8 (kinesin motor protein CIN8)
- CSE4 (centromeric DNA-binding histone H3-like protein CSE4)
- DBF20 (serine/threonine-protein kinase DBF20)
- DSN1 (MIND complex subunit DSN1)
- DYN1 (dynein heavy chain)
- ESP1 (separase)
- FIN1 (Fin1p)
- HIR1 (Hir1p)
- HIR2 (Hir2p)
- KAP104 (Kap104p)
- KIP1 (Kip1p)
- KIP3 (tubulin-dependent ATPase KIP3)
- MCK1 (serine/threonine/tyrosine protein kinase MCK1)
- MND2 (Mnd2p)
- MTW1 (MIND complex subunit MTW1)
- NDC1 (Ndc1p)
- NSL1 (MIND complex subunit NSL1)
- NUD1 (Nud1p)
- PDS1 (securin)
- SGO1 (Sgo1p)
- SGS1 (ATP-dependent DNA helicase SGS1)
- SHS1 (septin SHS1)
- SKP1 (SCF ubiquitin ligase subunit SKP1)
- SMC1 (cohesin subunit SMC1)
- SMC2 (condensin subunit SMC2)
- SMC4 (condensin subunit SMC4)
- SPC72 (gamma-tubulin complex subunit SPC72)
- SPC97 (gamma-tubulin-complex subunit SPC97)
- SPC98 (Spc98p)
- SRC1 (Src1p)
- TEM1 (Ras family GTPase TEM1)
- TUB1 (alpha-tubulin TUB1)
- TUB2 (beta-tubulin)
- TUB3 (alpha-tubulin TUB3)
- TUB4 (gamma-tubulin)
- YCG1 (condensin subunit YCG1)
- YCS4 (condensin subunit YCS4)
